diabetic nephropathy pathway
Rattus norvegicus, Rat Genome Database Pathway Ontology annotations

A common complication of diabetes and a leading cause of end stage renal diseases affecting a number of pathways, particularly the thiol and anti-oxidant pathways.

Identifier: PW:0000177
Parent terms: is a kidney disease pathway; is a diabetes complication pathway
Evidence codes: IDA direct assay; ISS sequence or structural similarity

Genes annotated directly (2):
- Akr1b1 (aldo-keto reductase family 1 member B1): ISS PMID:9215310
- Spp1 (secreted phosphoprotein 1): IDA PMID:16528250
